Organism: Homo sapiens
Source: Harmonizome dataset PFOCR Pathway Figure Associations 2023
Set type: pathway

Genes (29):
- ATF2 (activating transcription factor 2)
- BDNF (brain derived neurotrophic factor)
- CD14 (CD14 molecule)
- CDC25B (cell division cycle 25B)
- DAXX (death domain associated protein)
- ECSIT (ECSIT signaling integrator)
- EGF (epidermal growth factor)
- EGFR (epidermal growth factor receptor)
- ELK1 (ETS transcription factor ELK1)
- FAS (Fas cell surface death receptor)
- FLNA (filamin A)
- GCK (glucokinase)
- GRB2 (growth factor receptor bound protein 2)
- JUND (JunD proto-oncogene, AP-1 transcription factor subunit)
- MAX (MYC associated transcriptional regulator X)
- MEF2C (myocyte enhancer factor 2C)
- MOS (MOS proto-oncogene, serine/threonine kinase)
- MPI (mannose phosphate isomerase)
- NF1 (neurofibromin 1)
- NGF (nerve growth factor)
- NLK (nemo like kinase)
- PAK1 (p21 (RAC1) activated kinase 1)
- PAK2 (p21 (RAC1) activated kinase 2)
- PGF (placental growth factor)
- SRF (serum response factor)
- TAB1 (TGF-beta activated kinase 1 (MAP3K7) binding protein 1)
- TAB2 (TGF-beta activated kinase 1 (MAP3K7) binding protein 2)
- TRAF2 (TNF receptor associated factor 2)
- TRAF6 (TNF receptor associated factor 6)

Gene list: PMC2930641__F2
MAPK Signaling Pathway (Pathway Figure Optical Character Recognition, )
Study: PMC2930641
Link: https://pfocr.wikipathways.org/figures/PMC2930641__F2.html
